pigf
Homo sapiens, Harmonizome dataset GeneRIF Biological Term Annotations

phosphatidylinositol glycan anchor biosynthesis, class F. This gene encodes a protein involved in glycosylphosphatidylinositol (GPI)-anchor biosynthesis. The GPI-anchor, a glycolipid containing three mannose molecules in its core backbone, is found on many blood cells where it serves to anchor proteins to the cell surface. The encoded protein and another GPI synthesis protein, PIGO, function in the transfer of ethanolaminephosphate to the third mannose in GPI. Alternatively spliced transcript variants encoding different isoforms have been described. [provided by RefSeq, Jul 2008] (NCBI Entrez Gene Database, 5281)

Set type: biological term
Association: gene-biological term associations from literature-supported statements describing functions of genes
Measurement: association by literature curation

Genes (18):
- VEGFA (vascular endothelial growth factor A)
- IL17A (interleukin 17A)
- ADAM12 (ADAM metallopeptidase domain 12)
- CXCL12 (C-X-C motif chemokine ligand 12)
- PGF (placental growth factor)
- ENG (endoglin)
- PIGF (phosphatidylinositol glycan anchor biosynthesis class F)
- IL17B (interleukin 17B)
- VCAM1 (vascular cell adhesion molecule 1)
- IL17F (interleukin 17F)
- MIR125B1 (microRNA 125b-1)
- VEGFC (vascular endothelial growth factor C)
- FLT1 (fms related receptor tyrosine kinase 1)
- HIF1A (hypoxia inducible factor 1 subunit alpha)
- ANGPT2 (angiopoietin 2)
- MTF1 (metal regulatory transcription factor 1)
- IGF1 (insulin like growth factor 1)
- PIP (prolactin induced protein)
